Organism: Sus scrofa
Source: Gene Ontology annotations
Aspect: cellular component
Evidence codes: IBA biological aspect of ancestor; IEA electronic annotation

Genes annotated directly (4):
- VPS11 (VPS11 core subunit of CORVET and HOPS complexes): colocalizes with, IEA
- AP3D1: part of, IEA; IBA
- VPS18 (VPS18 core subunit of CORVET and HOPS complexes): colocalizes with, IEA
- AP3M1: part of, IBA

Genes annotated directly: part of, IEA (4):
- AP3B1
- AP3B2
- AP3S1
- AP3S2

GO term: AP-3 adaptor complex
A heterotetrameric AP-type membrane coat adaptor complex that consists of beta3, delta, mu3 and sigma3 subunits and is found associated with endosomal membranes. AP-3 does not appear to associate with clathrin in all organisms. In at least humans, the AP-3 complex can be heterogeneric due to the existence of multiple subunit isoforms encoded by different genes (beta3A and beta3B, mu3A and mu3B, and sigma3A and sigma3B).
Identifier: GO:0030123
Parent terms: is a AP-type membrane coat adaptor complex
